GO term: epinephrine binding
Species: Rattus norvegicus
Database: Gene Ontology annotations
Description: Binding to epinephrine, a hormone produced by the medulla of the adrenal glands that increases heart activity, improves the power and prolongs the action of muscles, and increases the rate and depth of breathing. It is synthesized by the methylation of norepinephrine.
Identifier: GO:0051379
Synonyms: adrenaline binding
Parent terms: is a hormone binding; is a cation binding; is a catecholamine binding
Aspect: molecular function
Evidence codes: IBA biological aspect of ancestor; IDA direct assay; IEA electronic annotation; ISO sequence orthology; TAS traceable author statement

Genes annotated directly (7):
- Adra2a (adrenoceptor alpha 2A): enables, IBA; IEA; ISO
- Adra2b (adrenoceptor alpha 2B): enables, IBA; IEA; ISO
- Adra2c (adrenoceptor alpha 2C): enables, IBA; ISO
- Adrb2 (adrenoceptor beta 2): enables, TAS PMID:10995758
- Adrb3 (adrenoceptor beta 3): enables, IDA PMID:1684635; IBA
- Drd4 (dopamine receptor D4): enables, ISO
- Rnls (renalase, FAD-dependent amine oxidase): enables, IEA; ISO
